# ZNF184 (zinc finger protein 184)

Organism: Homo sapiens
Source: ChEA3 tissue library, osteoblast
Content: genes co-expressed with the factor in samples of this tissue

Co-expressed genes (300):
GTF3C4, ZNF678, ZNF551, SMARCAD1, NUP133, CTDSPL2, ZNF627, SETMAR, POT1, PDS5B, G3BP1, NCBP1, ZFP1, RIF1, CAPRIN1, ASTE1, XPO4, TRMT5, PPP4R1, ZSCAN12, SENP1, ALG10B, HEATR1, OBI1, AQR,
SMAD5, ZNF507, KLHL15, PBRM1, MRPS31P4, TADA1, ASB7, ALG10, ZKSCAN2, CEP97, ZBTB6, ZBTB33, PHIP, HACD3, PHF6, ZNF35, USP22, MYNN, ZNF322, PDS5A, CAND1, SMCHD1, ZBTB14, FANCC, RBM27,
CASP8AP2, MATR3, CHD1, WRN, IFT70B, FASTKD2, ZNF92, PDIK1L, AGTPBP1, ACSL3, KAT14, MIER3, BAG5, IPO5, GLUD1, ZNF214, GRPEL2, NBN, EPC2, KIF2A, TOMM70, NOL10, RBM12B, ANAPC1, STAG2,
CCNT1, CPSF2, N4BP2, IPO11, EDRF1, C3orf38, ACACA, SMAD1, URB2, ZNF624, RP11-27I1.4, STAG1, PDE7A, ZNF649, WDR82, PGBD1, AC092835.2, C4orf46, NRAS, DHX9, GEMIN5, CTCF, EIF4G2, POLR2B, AZIN1,
CDC42, POGK, MCTS2, CREB1, BCLAF1, ARID2, DCLRE1A, ARL5B, NRIP1, JAK2, SHLD2, CRNKL1, OPA1, RANBP6, ICE1, SLC36A4, ARPP19, SRBD1, RFC1, ZBTB10, USP37, ZNF254, RBBP5, TAF2, CUL2,
KRABD2, ZNF510, CAMSAP1, DCAF12, JOSD1, RDX, ARMC1, NUP98, MED13, PUM2, TCF12, MACO1, SPIN1, KDM1A, NONO, REPS1, ZNF484, PRMT3, UBR7, OTULIN, METTL4, MCPH1, LARS1, THAP12, UTP20,
TTC5, ZNF613, LRPPRC, ZFAND4, QSER1, CHD4, HYCC1, CDC42SE2, PRKD3, FAM135A, PUS7, API5, PIBF1, ZBTB24, XPO7, GLCE, CTNNA1, UBR1, ORC5, CGGBP1, PPP4R2, MAPK1, INTS7, TARS1, IARS1,
NAF1, LINS1, LRRCC1, ALMS1, AARS1, ADGRA3, ZNF518A, LTN1, CCDC150P1, MTREX, XPO5, RSBN1, SMAD4, GNA13, LRRC58, TET2, ZNF572, PDCL, USP28, OSGEPL1, AFG3L2, PRKAR2A, TNKS2, RBM45, CUL5,
GNPAT, DCP2, PRPF40A, DCLK1, AGPS, PTAR1, COP1, GUF1, POLR1F, SP4, BEND3, PLEKHF2, MTMR6, PAFAH1B2, NUDT11, NUP160, VPS35, CNOT1, ZSCAN23, ADNP, NPAT, U2SURP, AC109631.1, RAP2A, ZNF879,
MTNAP1, WDR35, PDE4D, MED20, BARD1, ZNF354C, ZNF180, AHCTF1, WDR36, MED1, ZNF43, TSN, PCDHGC4, LIN54, TNPO3, ARMCX5, SP3, SRFBP1, GTF2A1, ELF2, LURAP1L, BMPR1B, TSEN15, PRKDC, NCOA4,
ARL5A, GAREM1, HLTF, ZBTB39, ZIK1, PHGDH, ZNF485, ZNF782, SELENOI, ZBTB35, GAPVD1, ZBTB26, PANK3, MTMR12, APPL1, CHUK, IFT56, DHX57, SIRT1, ZSCAN31, RBM12, GNB4, PMS2, TGS1, PARN,
NUP153, GDI2, BACH2, PARG, ZNF644, TMED8, FBXO28, MED17, CASD1, ABCD3, VAPA, FOXN2, PIK3R4, CMTM6, XPNPEP1, MATCAP2, KLHL9, SIX1, TOPBP1, ZFP37, ATAD2B, ACTR8, DDX31, ZNF473, WNK3
